Organism: Homo sapiens
Source: ChEA3 tissue library, brain
Content: genes co-expressed with the factor in samples of this tissue

Co-expressed genes (300):
AC009263.2, OR2M3, MYLKP1, RPS3AP50, KRT75, RANBP10, AC133644.3, TEX12, TRPC1, BTBD18, GOLGA6L3P, SPANXN1, CFL1, OAZ1, SLITRK6, PFN1, RP1-232L22__B.1, RALY, ATAD3A, GNB2, PLCL2, PPP1R14B, AC004069.1, RP11-12K11.1, GNAI2,
BRD7P5, IMPDH1, GS1-304P7.1, SENP3-EIF4A1, ARHGDIA, APH1A, PAXX, RAB1B, PSMD3, NUDC, RP11-12D5.5, NRTN, SRM, EIF5A, EEF2, FASTK, EIF4A1, CDA, PABPC1P5, GIPC1, RFC3P1, PRMT1, PHC2, H1-10, KCNRG,
SZRD1, NXPH1, JMJD8, GGT4P, VARS1, RIC8A, GCAT, MIF, PPP4C, TSSK6, GANAB, FSCN1, AURKAIP1, MAF1, SEC61A1, NAGLU, HSF1, SLC52A2, AMZ2P1, PPDPF, SURF4, FUNDC2P3, TRIM28, SLC7A1, AC068831.17,
CYC1, LMAN2, MAP2K2, RPL21P9, RTL8C, EIF4H, STK40, PTBP1, RP11-485M7.1, UBQLN3, SNX18P25, ZNF524, COPE, FKBP7, GPX1, RPL8, RP11-80H5.5, CDK16, TMEM109, DCAF15, STRN4, PCNX3, RP11-25C15.1, MARCKSL1, TP53I11,
NHLRC1, SLC39A1, GATAD2A, CDC37, RP4-583P15.14, PGAM1, MTA2, TRAF7, MBD3, SIM1, U2AF2, ARF1, M1AP, LSS, TUBB4B, HMGA1, FADS2, RPL19, SLC38A10, FBXW5, FASN, FLII, DDA1, GPR137, SLC25A1,
RPUSD1, DRAP1, ATP5MC3, LMF2, MYDGF, MTND5P32, ID3, CARD19, RPL28, SLC33A2, HDGF, ADRM1, PKN1, LONP1, P4HB, FDPSP5, SLC16A11, RHOC, FBL, ARHGEF18, PHB2, ZYX, TMEM160, CERS2, BAD,
BCL2L1, APRT, CAPNS1, NIBAN2, CHMP3, ACTN4, MICALL1, FOXD1, P3H3, NCLN, ADISSP, CHMP1A, YBX1, GJD3, LMNB2, PPAN-P2RY11, MZT2B, UBTF, POLD2, SLC4A2, NR4A3, PCBP1, TMED7-TICAM2, SCRIB, SF3B4,
MXD4, PEX14, ARMC5, CERS6, LYPLA2, DIPK1B, HES4, MVD, DBN1, IDH2, KHSRP, TICAM1, HDLBP, NDUFS8, OSCP1, NECTIN1, MEF2B, EIF4G1, CSK, CYB5R3, TKT, TADA3, ATXN2L, JTB, CTDNEP1,
XPO6, AKT1, SNRPA, RBM38, CIMIP2A, CNOT12, NENF, RP11-126F18.2, EIPR1, GRN, PRELID1, ASS1P12, UPF1, SHC1, BCAR1, PPP6R1, TRIR, RPL24P4, DEXI, FBXL19, SERF2, CLPTM1, TMEM259, UBE2S, CLEC6A,
CD151, ABHD16B, PYCR1, ACOT7, ORMDL2, POLR2L, EEF1D, POR, SLC25A3, NCBP2AS2, TMSB10, SPSB1, S100A16, GADD45GIP1, HSPBP1, UBE2V2P3, TUBB8, UBE2I, KRT18P56, MTND2P29, SLC2A9, TTYH1, MICOS10P2, CNTFR, RP11-956J14.2,
BSG, EHD1, PABPN1, RPS15, TFAM, VPS51, RP11-536C10.1, RPS9, CTBP1, HNRNPL, RER1, PAFAH1B3, SLC35A4, PARK7, RNF167, CDC34, TMEM214, TSSC4, ARL6IP4, RNF126, SART1, TOMM40, HNRNPUL1, ARVCF, SLC39A14,
MTATP6P14, TAGLN2, NDOR1, NDUFB10, ROMO1, RPS26, DAZAP1, RPL37, GPX4, NAV1, WDR1, PGLS, MRPS2, MAP3K11, TSSK5P, NACC1, PCSK4, SND1, RP11-554D14.2, MYO1C, CTDSP1, SLC2A4RG, TMEM184B, HTR1B, BOLA3P3

Transcription factor: ZNF668 (zinc finger protein 668)
